Organism: Homo sapiens
Source: PanglaoDB
Organ: Brain
Germ layer: Ectoderm

Canonical markers (24):
- AANAT (aralkylamine N-acetyltransferase)
- ADRA1B (adrenoceptor alpha 1B)
- ADRB1 (adrenoceptor beta 1)
- ASMT (acetylserotonin O-methyltransferase)
- CACNA1F (calcium voltage-gated channel subunit alpha1 F)
- CHRNA3 (cholinergic receptor nicotinic alpha 3 subunit)
- CHRNB4 (cholinergic receptor nicotinic beta 4 subunit)
- CNGA1 (cyclic nucleotide gated channel subunit alpha 1)
- CNGB1 (cyclic nucleotide gated channel subunit beta 1)
- CREM (cAMP responsive element modulator)
- CRX (cone-rod homeobox)
- DRD4 (dopamine receptor D4)
- GNG13 (G protein subunit gamma 13)
- GNGT1 (G protein subunit gamma transducin 1)
- GNGT2 (G protein subunit gamma transducin 2)
- NEUROD1 (neuronal differentiation 1)
- PDE10A (phosphodiesterase 10A)
- PDE6B (phosphodiesterase 6B)
- PDE6C (phosphodiesterase 6C)
- PMEPA1 (prostate transmembrane protein, androgen induced 1)
- ROM1 (retinal outer segment membrane protein 1)
- SAG (S-antigen visual arrestin)
- SLC6A6 (solute carrier family 6 member 6)
- TPH1 (tryptophan hydroxylase 1)

Cell type: Pinealocytes
